LARS2 (Homo sapiens): relations recorded in curated interaction databases

LARS2 interacts with AARS2 (BioGRID) [PMID 34079125]; ABHD10 (BioGRID) [PMID 33961781]; ACAA2 (IntAct/BioGRID) [PMID 28514442, 33961781]; ACAD9 (BioGRID) [PMID 32877691]; ACSM5 (IntAct/BioGRID) [PMID 28514442, 33961781]; AK4 (BioGRID) [PMID 33961781]; AMACR (BioGRID) [PMID 33961781]; ARHGAP24 (BioGRID) [PMID 36168627]; ATP5F1D (IntAct/BioGRID) [PMID 28514442, 33961781]; AUH (BioGRID) [PMID 32877691]; BCKDHB (IntAct/BioGRID) [PMID 28514442]; BCL2L12 (BioGRID) [PMID 33961781]; BPNT1 (IntAct/BioGRID) [PMID 28514442, 33961781]; BSG (IntAct/BioGRID) [PMID 26186194, 28514442, 33961781]; C1QBP (BioGRID) [PMID 32877691]; C8orf82 (BioGRID) [PMID 32877691]; CBR4 (BioGRID) [PMID 33961781]; CCDC90B (BioGRID) [PMID 32877691]; CDC34 (BioGRID) [PMID 29564676]; CFTR (IntAct) [PMID 36012204]; CLPP (BioGRID) [PMID 31056398, 32628020]; COQ3 (BioGRID) [PMID 33961781]; COX4I1 (BioGRID) [PMID 34079125]; COX8A (BioGRID) [PMID 34079125]; CROT (BioGRID) [PMID 35831314].
LARS2 interacts with CRYZ (BioGRID) [PMID 32877691]; CS (BioGRID) [PMID 32877691, 34079125]; DUSP22 (IntAct/BioGRID) [PMID 28514442, 33961781]; ETFBKMT (BioGRID) [PMID 33961781]; EXD2 (BioGRID) [PMID 32877691]; FAHD1 (BioGRID) [PMID 33961781]; FASTKD3 (BioGRID) [PMID 32877691]; FASTKD5 (BioGRID) [PMID 32877691]; FBXW11 (BioGRID) [PMID 25515538]; GATD3 (BioGRID) [PMID 32877691]; GCAT (BioGRID) [PMID 33961781]; GFM1 (BioGRID) [PMID 32877691]; GFM2 (BioGRID) [PMID 32877691]; GLMP (IntAct/BioGRID) [PMID 28514442, 33961781]; GPR182 (BioGRID) [PMID 33961781]; GPR45 (BioGRID) [PMID 33961781]; GRSF1 (BioGRID) [PMID 32877691]; HCST (BioGRID) [PMID 33961781]; HINT2 (BioGRID) [PMID 32877691]; HKDC1 (IntAct/BioGRID) [PMID 30021884]; HNF4A (BIND) [PMID 14988562]; HSCB (IntAct/BioGRID) [PMID 28380382]; HSD17B8 (BioGRID) [PMID 33961781]; HSPD1 (IntAct/BioGRID) [PMID 29568061]; IMMP2L (IntAct/BioGRID) [PMID 31617661].
LARS2 interacts with ISLR (BioGRID) [PMID 33961781]; KDF1 (BioGRID) [PMID 32239614]; LIG3 (IntAct/BioGRID) [PMID 28514442]; LRPPRC (BioGRID) [PMID 32877691]; LRRK2 (IntAct) [PMID 31046837]; MALSU1 (BioGRID) [PMID 33961781]; MCUB (BioGRID) [PMID 32877691]; MCUR1 (BioGRID) [PMID 32877691]; MDH2 (BioGRID) [PMID 32877691]; METTL17 (BioGRID) [PMID 32877691]; MGST3 (IntAct) [PMID 29568061]; MRM1 (BioGRID) [PMID 29568061, 33961781]; MRM2 (BioGRID) [PMID 33961781]; MRPL11 (BioGRID) [PMID 32877691]; MRPL21 (IntAct/BioGRID) [PMID 28514442, 33961781]; MRPL58 (BioGRID) [PMID 32877691]; MRPS12 (BioGRID) [PMID 32877691]; MRPS17 (BioGRID) [PMID 33961781]; MRPS2 (BioGRID) [PMID 33961781]; MRPS24 (BioGRID) [PMID 33961781]; MRPS26 (BioGRID) [PMID 32877691]; MRPS30 (BioGRID) [PMID 33961781]; MRPS7 (BioGRID) [PMID 33961781]; MRRF (BioGRID) [PMID 32877691]; MTERF3 (BioGRID) [PMID 32877691].
LARS2 interacts with MTG2 (BioGRID) [PMID 32877691, 33961781]; MTIF2 (BioGRID) [PMID 32877691]; MTIF3 (BioGRID) [PMID 32877691]; MTRES1 (BioGRID) [PMID 32877691]; MTRF1 (BioGRID) [PMID 32877691]; MTRF1L (BioGRID) [PMID 32877691]; MTRFR (BioGRID) [PMID 32877691]; MYL10 (BioGRID) [PMID 33961781]; NAA38 (BioGRID) [PMID 33961781]; NDUFA10 (BioGRID) [PMID 33961781]; NDUFS7 (IntAct/BioGRID) [PMID 28514442, 33961781]; NIPSNAP3A (BioGRID) [PMID 33961781]; NIT1 (IntAct/BioGRID) [PMID 28514442, 33961781]; NPTN (BioGRID) [PMID 33961781]; NTRK1 (BioGRID) [PMID 25921289]; OPTN (BioGRID) [PMID 33545068]; OTC (BioGRID) [PMID 32877691]; PCCB (BioGRID) [PMID 33961781]; PDHA1 (BioGRID) [PMID 34079125]; PDK1 (IntAct/BioGRID) [PMID 29568061]; PDP1 (BioGRID) [PMID 33961781]; PFDN5 (BioGRID) [PMID 33961781]; PLEKHA4 (BioGRID) [PMID 31091453]; PMPCA (BioGRID) [PMID 32877691]; PMPCB (BioGRID) [PMID 32877691].
LARS2 interacts with PRKN (BioGRID) [PMID 35256949, 35509820]; PTCD1 (BioGRID) [PMID 33961781]; RAMP2 (BioGRID) [PMID 33961781]; RASL10B (BioGRID) [PMID 33961781]; RDX (BioGRID) [PMID 33961781]; RHOG (BioGRID) [PMID 31871319]; RHOU (BioGRID) [PMID 26598620]; RMND1 (BioGRID) [PMID 32877691]; RPUSD3 (BioGRID) [PMID 32877691]; RPUSD4 (BioGRID) [PMID 32877691]; SDHB (IntAct/BioGRID) [PMID 28514442]; SMAD4 (BioGRID) [PMID 31932471]; SSBP1 (BioGRID) [PMID 32877691]; SSC4D (BioGRID) [PMID 33961781]; SUCLG1 (IntAct/BioGRID) [PMID 28514442, 33961781]; SURF1 (BioGRID) [PMID 32877691]; SYT6 (BioGRID) [PMID 33961781]; TACO1 (BioGRID) [PMID 32877691]; TAFAZZIN (BioGRID) [PMID 33961781]; TBRG4 (BioGRID) [PMID 32877691]; TGOLN2 (IntAct/BioGRID) [PMID 26186194, 28514442]; TIMM13 (BioGRID) [PMID 31536960]; TOP3B (BioGRID) [PMID 35748872]; TRAP1 (BioGRID) [PMID 34079125]; TRIM43 (BioGRID) [PMID 33961781].
LARS2 interacts with TRIM67 (BioGRID) [PMID 36215168]; TRMT61B (IntAct/BioGRID) [PMID 29568061]; TRMU (BioGRID) [PMID 33961781]; TRUB2 (BioGRID) [PMID 32877691]; TSFM (BioGRID) [PMID 32877691]; TST (BioGRID) [PMID 31536960]; TUFM (BioGRID) [PMID 32877691]; UBL5 (BioGRID) [PMID 35831314]; UQCRB (BioGRID) [PMID 33961781]; UQCRFS1 (BioGRID) [PMID 33961781]; VIRMA (BioGRID) [PMID 29507755]; VWA8 (BioGRID) [PMID 32877691]; WIF1 (BioGRID) [PMID 33961781]; YARS2 (BioGRID) [PMID 33961781]; YBEY (IntAct/BioGRID) [PMID 28514442, 33961781]; YWHAQ (BioGRID) [PMID 15161933]; ZRANB1 (BioGRID) [PMID 35944360].